# skeletal muscle (part 1 of 4)

Organism: Rattus norvegicus
Source: TISSUES (Jensen lab), experiments channel; confidence from 1 to 5
Aspect: BrendaTissueOBO
Further genes annotated only to more specific terms: 356

A usually voluntary muscle made up of elongated, multinucleated, transversely striated muscle fibers, having principally bony attachments.

Genes annotated directly (8):
- Cox6c (cytochrome c oxidase subunit 6C): confidence 1, Array | confidence 3, MIT
- Mtarc2 (mitochondrial amidoxime reducing component 2): confidence 0, MIT | confidence 2, Array | confidence 1, MIT
- Palm2akap2 (PALM2 and AKAP2 fusion): confidence 0, Array; MIT | confidence 1, MIT
- Pomp (proteasome maturation protein): confidence 0, MIT | confidence 2, Array
- Ppfia1 (PPFI scaffold protein A1): confidence 0, MIT | confidence 1, MIT
- Rps27a (ribosomal protein S27a): confidence 2, MIT | confidence 1, MIT
- Sh3bgr (SH3 domain binding glutamate-rich protein): confidence 0, MIT | confidence 2, MIT
- Tpi1 (triosephosphate isomerase 1): confidence 0, MIT | confidence 1, MIT

Genes annotated directly: confidence 3, MIT (37):
Tpt1 Serf2 Trdn Tmod4 Gsn Actn3 Atp5mg Mb Pgm1 mt-Co3 Gpi Ndufa13 Atp5me D3Z874_RAT Atp5mf Fth1 mt-Nd3 AY172581.9 Ankrd23 Hrc Myoz1 Rplp1 Cox7c Rpl41 Tmem38a
mt-Atp6 Rps29 Hjv Aco2 mt-Nd4l Rtn4 mt-Atp8 Myom2 Adss1 AY172581.24 Atp5mc3 Uqcr11

Genes annotated directly: confidence 0, MIT (3153):
1700012A03Rikl, 1700013G24Rikl, 1700092M07Rik, 1700109H08Rikl, 2610318N02Rikl, 2700097O09Rikl, 4933427D14Rikl, 6430548M08Rikl, 9030612E09Rikl, A0A096MJR3_RAT, A0A096MKG0_RAT, A0A0G2JZE1_RAT, A0A0G2K8M4_RAT, A0A0H2UHT7_RAT, Aacs, Aak1, Aard, Abca1, Abca4, Abca5, Abca8, Abcc10, Abcc3, Abcd4, Abcg1,
Abcg2, Abcg3l1, Abcg4, Abhd1, Abhd15, Abhd3, Abi3, Abitram, Abl1, Abl2, Abo, Abraxas1, Abtb3, Acan, Acap1, Acat2l1, Accsl, Acer2, Acer3, Ackr2, Ackr4, Acp5, Acr, Acsbg2, Acss3,
Actg2, Actl10, Actl7b, Actrt2, Acy3, Adam11, Adam12, Adam22, Adam23, Adam4, Adam8, Adamts12, Adamts14, Adamts15, Adamts16, Adamts17, Adamts3, Adamts6, Adamts7, Adamts8, Adamts9, Adamtsl2, Adamtsl3, Adap2, Adat1,
Adat2, Adcy5, Adcy7, Adgrd1, Adgre1, Adgrg2, Adgrg6, Adgrv1, Adora1, Adra1a, Adra1d, Adra2b, Adrb1, Afap1l2, Aff3, Afmid, Agap2, Agbl3, Agbl4, Agbl5, Agmo, Ago3, Ago4, Ahnak2, Aifm3,
Airim, Ajuba, Ak4, Ak5, Akap17b, Akap19, Akap4, Akna, Akr1b7, Akr1c12, Akr1c3, Alas2, Aldh1l2, Aldh3a1, Aldh3b1, Aldh8a1, Aldoart2, Alg6, Alg8, Alg9, Alkal2, Alkbh2, Alkbh8, Alms1, Alox12,
Alpg, Als2cl, Alx4, Amer1, Amigo2, Ammecr1, Amt, Amz1, Angpt4, Angptl6, Ankef1, Ankle1, Ankrd13d, Ankrd16, Ankrd26, Ankrd29, Ankrd29-2, Ankrd33b, Ankrd34a, Ankrd35, Ankrd39, Ankrd42, Ankrd44, Ankrd50, Ankrd6,
Ankrd61, Anks4b, Anks6, Anln, Ano1, Ano2, Ano4, Anxa10, Aox2, Aox4, Ap1g2, Apaf1, Apba1, Apbb1ip, Apc2, Apcdd1l, Aplf, Aplp1, Apobec1, Apobec3, Apobr, Apol7bl1, Apom, Aqp11, Arg1,
Arhgap11a, Arhgap19, Arhgap22, Arhgap23, Arhgap26, Arhgap27, Arhgap30, Arhgap33, Arhgap39, Arhgap42, Arhgap45, Arhgap9, Arhgef16, Arhgef26, Arhgef28, Arhgef5, Arid3a, Arid4b, Arl13b, Arl6, Armc2, Armc7, Armcx2, Armcx4, Armcx5,
Armcx6, Armh4, Arrb1, Arrdc4, Arsg, Arsi, Arxes2, Asap3, Asf1b, Asns, Aspm, Aspn, Ass1, Aste1, Asxl2, Atad2, Atad5, Atg16l2, Atl1, Atm, Atn1, Atoh8, Atp10d, Atp11c, Atp13a3,
Atp5pb, Atp6ap1l, Atp6v0a4, Atp6v1c2, Atp6v1e2, Atp6v1g2, Atp8b1, Atp8b3, Atp8b4, Atr, Atrip, Atrnl1, Aurka, Aurkb, Avil, Avl9, Avpr1a, B3galnt1, B3galt1, B3galt4, B3galt6, B3gnt2, B3gnt7, B3gnt8, B4galnt1,
B4galt4, Bach1, Bach2, Bahcc1, Baiap2, Baiap2l2, Bambi, Barx2, Batf3, Bbof1, Bbs10, Bbs12, Bbs5, Bcar3, Bcas1, Bche, Bcl2a1, Bcl3, Bcl9, Bclaf3, Bco2, Bcr, Bdkrb2, Bean1, Bend3,
Bex2, Bfsp1, Bfsp2, Bin2, Birc5, Birc6, Blm, Blnk, Bmf, Bmp5, Bmpr1b, Bmx, Bnc2, Bora, Bpifa1, Braf, Brca2, Brdt, Bricd5, Brinp2, Brsk1, Brwd3, Bspry, Bst1, Btbd19,
Btbd3, Bub1, C10h17orf100, C10h17orf107, C11h21orf91, C12h12orf76, C130050O18Rikl, C13h2orf76, C15h8orf58, C19h16orf46, C1h10orf143, C1h10orf88, C1h10orf90, C1h11orf86, C1h16orf54, C1h16orf82, C1ql3, C1qtnf4, C1rl, C20h10orf105, C2cd3, C2cd4d, C2h1orf56, C2h4orf33, C2h4orf46,
C2h5orf34, C3ar1, C3h11orf91, C3h15orf62, C3h20orf144, C4a, C4h2orf81, C5ar2, C5h1orf159, C5h1orf216, C5h8orf88, C6, C8h11orf71, C8h19orf38, C8h3orf62, Ca12, Ca5b, Ca6, Ca8, Ca9, Caap1, Cables1, Cabs1, Cachd1, Cacna1h,
Cacna2d2, Cacna2d3, Cacnb4, Cadm1, Cadm4, Cage1, Calcr, Calml3, Caly, Camk1d, Camk2n2, Camkk2, Camkmt, Camta1, Capn13, Capn5, Card6, Carf, Carmil1, Carmil3, Caskin1, Casp12, Casp8, Casp8ap2, Cass4,
Catip, Catsper2, Catsper4, Cbarp, Cbl, Cbr1l2, Cbr2l1, Cbr3, Cbx2, Cbx4, Cby2, Ccdc106, Ccdc112, Ccdc120, Ccdc122, Ccdc125, Ccdc13, Ccdc138, Ccdc14, Ccdc15, Ccdc157, Ccdc159, Ccdc163, Ccdc17, Ccdc184,
Ccdc30, Ccdc34, Ccdc61, Ccdc62, Ccdc68, Ccdc69, Ccdc74a, Ccdc78, Ccdc82, Ccdc85a, Ccdc88a, Ccdc88b, Ccer2, Cck, Ccl17, Ccl27, Ccl7, Ccm2l, Ccn4, Ccn5, Ccna2, Ccne2, Ccnf, Ccnjl, Ccp110,
Ccr1, Ccr5, Ccr7, Ccr8, Ccrl2, Ccsap, Ccser1, Cd101, Cd109, Cd180, Cd2, Cd200r1, Cd209f, Cd209l1, Cd22, Cd244, Cd274, Cd28, Cd300c2, Cd300e, Cd300lb, Cd300lf, Cd300lg, Cd33, Cd36l1,
Cd37, Cd3d, Cd40, Cd46, Cd6, Cd7, Cd72, Cd83, Cd84, Cdc14b, Cdc20, Cdc25c, Cdc42bpg, Cdc45, Cdc6, Cdc7, Cdca2, Cdca3, Cdca5, Cdca7, Cdca7l, Cdca8, Cdh11, Cdh23, Cdh24,
Cdh6, Cdin1, Cdk1, Cdk5r1, Cdk6, Cdkl1, Cdkl2, Cdkl4, Cdkl5, Cdkn2b, Cdkn2c, Cdkn3, Cdr2, Cdt1, Cdv3l1, Cdyl2, Ceacam1, Ceacam16, Cebpa, Cela2a, Cela3b, Celsr2, Cenpe, Cenpf, Cenpk,
Cenpl, Cenpm, Cenpn, Cenpo, Cenpt, Cep112, Cep135, Cep162, Cep164, Cep250, Cep295, Cep295nl, Cep41, Cep55, Cep70, Cep76, Cep95, Cep97, Cers4, Cers6, Ces2b, Cetn1, Cetn4, Cfap141, Cfap184,
Cfap20dc, Cfap251, Cfap300, Cfap45, Cfap52, Cfap53, Cfap69, Cfap90, Cgas, Cgn, Ch25h, Chadl, Chaf1b, Chchd4-ps1, Chek2, Chmp4c, Chn1, Chrdl1, Chst1, Chst11, Chst15, Chst2, Chst3, Chst7, Chsy1,
Chtf18, Cib3, Cidea, Ciita, Cited1, Ckap2, Ckap2l, Cklf, Cks2, Clcf1, Clcnkb, Cldn1, Cldn15, Cldn18, Cldn19, Cldn22, Clec4a, Clec4a1, Clec4a3, Clmb, Clmn, Clxn, Cma1, Cmah, Cmklr2,
Cmtm2a, Cmtm4, Cmtm5, Cmtm7, Cndp1, Cnksr3, Cnn1, Cnnm2, Cnr2, Cntd1, Cntln, Cntn2, Cntnap4, Cntrl, Cntrob, Cobll1, Col13a1, Col17a1, Col19a1, Col20a1, Col24a1, Col26a1, Col27a1, Col28a1, Col4a3,
Colq, Commd5, Coro2b, Cox6b2, Coxfa4l3, Cpa2, Cpb1, Cpeb1, Cplane1, Cplane2, Cplx2, Cpm, Cpne2, Cpne7, Cpne8, Cpxm1, Cramp1, Crb3, Creb5, Crisp2, Crmp1, Crybb1, Crybg1, Cryl1, Csdc2,
Csgalnact1, Csnk1g1, Csrnp1, Csrnp2, Cthrc1, Ctns, Ctps2, Ctrb1, Ctrc, Ctrl, Ctse, Ctxn3, Cul7, Cx3cr1, Cxadr, Cxcl1, Cxcl10, Cxcr5, Cyb5d2, Cyb5r2, Cyb5rl, Cyfip2, Cyp2f4, Cyp2j10, Cyp2r1,
Cyp2s1, Cyp39a1, Cyp46a1, Cyp4f17, Cyp4f37, Cyp4f39, Cyp4v3, Cyp7b1, Cyren, Cysltr1, Cytip, D3Z7Y4_RAT, D3Z942_RAT, D3Z9B3_RAT, D3ZAK6_RAT, D3ZAS1_RAT, D3ZC54_RAT, D3ZDE9_RAT, D3ZDM8_RAT, D3ZE74_RAT, D3ZEN2_RAT, D3ZFK7_RAT, D3ZG03_RAT, D3ZGW6_RAT, D3ZKG6_RAT,
D3ZLG3_RAT, D3ZLH9_RAT, D3ZLR0_RAT, D3ZME3_RAT, D3ZN57_RAT, D3ZPN7_RAT, D3ZPU6_RAT, D3ZQ54_RAT, D3ZQT0_RAT, D3ZQW0_RAT, D3ZQW7_RAT, D3ZRI8_RAT, D3ZS15_RAT, D3ZS22_RAT, D3ZSF3_RAT, D3ZT78_RAT, D3ZTK5_RAT, D3ZU04_RAT, D3ZUD1_RAT, D3ZUD7_RAT, D3ZV50_RAT, D3ZV53_RAT, D3ZVH2_RAT, D3ZVX5_RAT, D3ZXG1_RAT,
D3ZXK6_RAT, D3ZXT7_RAT, D3ZZH2_RAT, D3ZZK1_RAT, D3ZZP6_RAT, D4A242_RAT, D4A3P7_RAT, D4A4D8_RAT, D4A5L9_RAT, D4A6B9_RAT, D4A6W6_RAT, D4A7Z2_RAT, D4A883_RAT, D4A8N3_RAT, D4A9Q3_RAT, D4AA93_RAT, D4AAL7_RAT, D4AAY6_RAT, D4AD70_RAT, D4ADP8_RAT, D4AE02_RAT, D4AE10_RAT, D4AE42_RAT, D4AEJ1_RAT, Dach1,
Dact1, Dand5, Dapp1, Dbil5, Dbndd1, Dcaf17, Dclk3, Dclre1b, Dclre1c, Dctd, Dcun1d3, Dcx, Ddb2, Ddc, Ddx21-ps1, Ddx25, Ddx31, Def6, Defb27, Defb36, Dennd11, Dennd1c, Dennd4a, Depdc7, Dffb,
Dgcr2, Dgkq, Dhtkd1, Dhx33, Dhx58, Diablol1, Dipk1c, Dipk2b, Diras1, Disc1, Disp1, Disp2, Dixdc1, Dkk3, Dkkl1, Dlg3, Dlg5, Dlgap5, Dmbt1, Dmkn, Dmp1, Dmtn, Dmxl2, Dnaaf1, Dnah11,
Dnai7, Dnajb3, Dnajb8, Dnali1, Dnase1l2, Dnase1l3, Dnd1, Dnm3, Dnmt3b, Dock11, Dock2, Dock5, Dok1, Dok2, Dok3, Donson, Dpep2, Dpm3, Dpp6, Dpy19l3, Dpysl4, Dqx1, Dram1, Drc1, Drc3,
Drc4, Drc8, Drp2, Dscc1, Dsel, Dsp, Dstl1, Dtd2, Dtnb, Dtx1, Dtx3l, Duox1, Duoxa1, Dus4l, Dusp14, Dusp15, Dusp18, Dusp2, Dusp4, Dusp5, Dux4, Dync2h1, Dync2i1, Dynlrb2, Dynlt2,
Dynlt2b, Dzank1, E2f1, E2f5, E2f7, Ears2, Ebf2, Ece2, Ecm2, Ect2, Eda, Eda2r, Edar, Edn1, Edn2, Edn3, Ednra, Eef2kmt, Eeig1, Efcab12, Efcab6, Efcab7, Efcc1, Efhc1, Efs,
Egfl6, Egfl8, Egr2, Egr3, Eif2ak4, Eif5a2, Elf4, Elf5, Elmo3, Elmod2, Elovl7, Emid1, Emilin3, Eml4, Eml6, Emx2, Enkd1, Eno4, Enox1, Enpp5, ENSRNOP00000057378, Entpd7, Epb41l3, Epb41l4a, Epb41l5,
Epcam, Epha2, Epha4, Epha7, Ephb1, Ephb2, Ephb3, Ephx3, Epn3, Epop, Epor, Eps8l2, Epsti1, Eqtn, Erbb2, Ercc4, Erfe, Erg28, Erhl1, Eri2, Erich4, Esco2, Espnl, Etv1, Eva1c,
Evc2, Evi2a, Evi2b, Evpl, Ewsr1, Exo5, Exoc3l2, Exog, Exosc8, Ezh2, Ezr, F1LPU0_RAT, F1LTG5_RAT, F1LTS8_RAT, F1LTW8_RAT, F1LU03_RAT, F1LUI2_RAT, F1LVK8_RAT, F1LWP8_RAT, F1LXX7_RAT, F1LYI5_RAT, F1LYJ1_RAT, F1LYQ0_RAT, F1LYR7_RAT, F1M004_RAT,
F1M0K6_RAT, F1M269_RAT, F1M2N4_RAT, F1M3N3_RAT, F1M3Y3_RAT, F1M4G6_RAT, F1M4I8_RAT, F1M556_RAT, F1M5B1_RAT, F1M5G7_RAT, F1M5V3_RAT, F1M6C2_RAT, F1M706_RAT, F1M7Z4_RAT, F1M825_RAT, F1M8Z3_RAT, F1M990_RAT, F1MA00_RAT, F2rl1, F2rl3, F7ETL6_RAT, Fa2h, Faap24, Fabp12, Fabp9,
Fadd, Faim, Fam107b, Fam110a, Fam110d, Fam114a1l1, Fam124a, Fam149a, Fam163a, Fam167a, Fam167b, Fam171a1, Fam171a2, Fam171b, Fam174b, Fam178b, Fam180a, Fam181b, Fam184a, Fam184b, Fam194c, Fam199x, Fam20a, Fam221a, Fam222a,
Fam227b, Fam229a, Fam241b, Fam24b, Fam76b, Fam89a, Fanca, Fancb, Fancc, Fanci, Fat4, Faxc, Fblim1, Fbn2, Fbxl12, Fbxl16, Fbxl17l1, Fbxl18, Fbxl21, Fbxl7, Fbxl8, Fbxo10, Fbxo15, Fbxo17, Fbxo33,
Fbxo46, Fbxo47, Fbxo48, Fbxo5, Fbxw17, Fbxw9, Fcgr1a, Fcgr2b, Fcgr3a, Fchsd1, Fcrl2, Fdxacb1, Fermt3, Fes, Fez1, Fgd2, Fgd3, Fgf10, Fgf11, Fgf12, Fgf2, Fgfr3, Fgr, Fhdc1, Fhl2,
Fhl5, Fign, Fignl1, Fjx1, Flrt2, Flrt3, Flt4, Flvcr2, Fmn1, Fmo4, Fmo5, Fmo6, Fnbp1l, Fndc3c1, Folr1, Fosb, Foxc1, Foxm1, Foxred2, Foxs1, Fras1, Frem1, Frem2, Frk, Frmd4a,
Frmpd1, Frrs1l, Frzb, Fsbp, Fscn2, Fscn3, Fsip1, Fstl3, Fut4, Fxyd3, Fyb1, Fzd1, Fzd3, Fzd6, G2, G2e3, Gabpb1, Gabpb2, Gabrr1, Gal3st4, Galc, Gale, Galnt14, Galnt15, Galnt7,
Galnt9, Gan, Gapdhs, Garin5a, Gas2, Gas2l1, Gas2l3, Gask1a, Gbp3, Gbp6, Gbp7, Gcfc2, Gcgr, Gcnt1, Gcnt2, Gcsam, Gdap1, Gem, Gen1, Gfod2, Gfra3, Gfra4, Ggn, Ggnbp1, Ggt6,
Ghdc, Ghrhr, Gimap1, Gins1, Gins3, Gins4, Gipc2, Gipc3, Gja3, Gjb2, Gjc2, Gk5, Glb1l, Gldn, Gli1, Gli2, Gli3, Gli4, Glipr1, Glis1, Glis3, Glt6d1, Glt8d2, Gmds, Gmip,
Gmnn, Gna14, Gna15, Gnb3, Gnb4, Gng2, Gng3, Gngt2, Golga7b, Golm1, Golm2, Gpc6, Gper1, Gpld1, Gpr137b, Gpr160, Gpr183, Gpr19, Gpr21, Gpr27, Gpr34, Gpr37l1, Gpr63, Gpr68, Gpr88,
Gprasp2, Gprasp3, Gprc5a, Gprin3, Gpsm2, Grap, Grcc10, Grem2, Grik5, Grin2d, Grk4, Grm8, Grpr, Gsap, Gsdme, Gsg1, Gspt2, Gsta3l1, Gstcd, Gstm6, Gsto2, Gtf2ird1, Gtse1, Guca1b, Gucy1a2,
Gucy2g, Gxylt2, Gzmm, H1f4, H2ac20, H2ap, H2bc21, H2bl1, H3c1, H3c1-2, H3f3c, H4c14, H4f16, Habp2, Hacd4, Hace1, Hacl1, Haghl, Hap1, Hapln3, Has1, Has2, Haspin, Haus3, Haus5,
Hck, Hcls1, Hcn4, Hdac1l, Hdac8, Hdc, Hdgfl3, Heatr4, Heatr5b, Hecw2, Helb, Helq, Helz2, Heph, Herc6, Hes2, Hey2, Hhex, Hhipl1, Hic1, Hils1, Hipk4, Hist1h4a, Hist2h2aa2, Hist2h4a-2,
Hivep3, Hjurp, Hltf, Hmcn1, Hmgb4, Hmgcll1, Hmgn5b, Hnrnph3, Homez, Hook2, Hoxb2, Hoxb3, Hoxb4, Hoxb5, Hoxb6, Hoxb7, Hoxc11, Hoxc5, Hoxc8, Hoxd8, Hoxd9, Hp, Hpgd, Hpgds, Hps3,
Hpse, Hpx, Hrh1, Hs3st5, Hs6st2, Hsd11b2, Hsd17b1, Hsd17b13, Hsd17b14, Hsd17b7, Hsf2bp, Hsp90aa1-ps17, Hspa12a, Hspa4l, Hspb9, Htr1b, Htr2b, Hvcn1, Hyal3, Hyls1, Ica1, Ice2, Id4, Idnk, Ifgga2l1,
Ifi44l, Ifit1bl, Ifit3, Ifitm5, Ift122, Ift22, Ift56, Ift80, Ift88, Igdcc3, Igf2bp2, Igflr1, Ighm, Iglc1, Igsf1, Igsf10, Igsf21, Igsf3, Ikbke, Ikzf1, Ikzf2, Ikzf4, Il10ra, Il13ra1, Il15ra,
Il16, Il17ra, Il17rd, Il17re, Il1r2, Il1rl1, Il21r, Il23a, Il2rb, Il3ra, Il4i1, Il7, Inca1, Incenp, Inha, Ino80d, Inpp1, Inpp5b, Inpp5d, Inpp5f, Inpp5j, Insc, Ints1, Ints2, Ints6l,
Intu, Invs, Iqcf3, Iqcf5, Iqgap3, Irag1, Irag2, Irak2, Irak4, Irf5, Irf8, Irgc, Irs3, Irx3, Isg15, Islr2, Itga10, Itga2b, Itga3, Itga8, Itga9, Itgad, Itgal, Itgax, Itgb2,
Itgb3, Itgb3bp, Itpr2, Itpripl1, Izumo1, Izumo4, Jade3, Jak3, Jaml, Jazf1, Jchain, Jmy, Jph3, Jrkl, Kank4, Katnbl1, Katnip, Kazn, Kbtbd11, Kbtbd8, Kcna10, Kcnd1, Kcne2, Kcne4, Kcne5,
Kcnf1, Kcnip3, Kcnip4, Kcnk13, Kcnk2, Kcnk5, Kcnmb2, Kcnn4, Kcnq1, Kcnrg, Kcns3, Kcnt2, Kcp, Kctd1, Kctd11, Kctd12b, Kctd14, Kctd7, Khdrbs3, Khk, Kiaa0586, Kiaa0825, Kiaa1328, Kiaa1614, Kiaa1755,
Kiaa1958, Kiaa2012, Kics2, Kif17, Kif18b, Kif20a, Kif20b, Kif21b, Kif22, Kif23, Kif26a, Kif2b, Kif2c, Kif7, Kifc1, Klc3, Klf12, Klf7, Klhdc4, Klhdc8b, Klhl11, Klhl15, Klhl2, Klhl25, Klhl29,
Klhl3, Klhl32, Klhl36, Klhl4, Klhl42, Klhl5, Klhl6, Klkb1, Klra1, Kmt2a, Knop1, Knstrn, Kntc1, Kpna2l1, Krt19, Krt2, Krt76, Krt8, Krtcap3, L3hypdh, L3mbtl3, Lacc1, Lalba, Lamb3, Lamc2,
Larp6, Lat, Lat2, Layn, Lbp, Lcat, Lck, Lcmt2, Lcn12, Lcn2, Lcorl, Lcp2, Ldhc, Ldlrad1, Lekr1, Leng9, Lgals5, Lgals7, Lgi1, Lgi4, Lgr6, Lhfpl2, Lhfpl7, Lhx6, Liat1,
Lig1, Lilra5, Lilrb4, Limd2, Lin7b, Lin9, Lingo1, Lipg, Lipt1, Lix1, Llph, Lmln, Lmo1, Lmx1a, Lnp1, Lnx1, Lnx2, LOC100360087, LOC100361180, LOC100362384, LOC100364509, LOC100909797, LOC100910370, LOC100911668-2, LOC100911902,
LOC100912030, LOC100912365, LOC102546963, LOC102547287, LOC102548326, LOC102555377, LOC102555453-2, LOC102556096, LOC103691310, LOC108349606, LOC108349745, LOC108351365, LOC108351703, LOC120099854, LOC257650, LOC259244-2, LOC297756, LOC362863, LOC679894, LOC680227, LOC684762-2, LOC684762-5, LOC690826, LOC691918-2, Lonrf3,
Loxl4, Lpar3, Lpar4, Lpcat1, Lpcat2, Lpcat4, Lpin2, Lpp, Lpxn, Lrat, Lratd2, Lrch1, Lrfn3, Lrig3, Lrp12, Lrrc1, Lrrc15, Lrrc24, Lrrc25, Lrrc27, Lrrc3, Lrrc4b, Lrrc4c, Lrrc51, Lrrc52,
Lrrc55, Lrrc56, Lrrc61, Lrrc66, Lrrc71, Lrrc74b, Lrrc75b, Lrrc8b, Lrrc8c, Lrrcc1, Lrriq3, Lrrk1, Lrrn1, Lrrn2, Lrrn3, Lsm11, Lsr, Lst1, Ltbp2, Lurap1, Ly86, Lyc2, Lyl1, Lypd1, Lzts3,
M0R4Y7_RAT, M0R523_RAT, M0R566_RAT, M0R5J4_RAT, M0R5W5_RAT, M0R6I1_RAT, M0R6S6_RAT, M0R8J8_RAT, M0R8M1_RAT, M0R8M9_RAT, M0R8S7_RAT, M0R9R6_RAT, M0RA85_RAT, M0RAW9_RAT, M0RCB1_RAT, M0RCJ6_RAT, M0RCV2_RAT, M0RCY2_RAT, M0RD07_RAT, M0RDE0_RAT, M0RDT4_RAT, M6pr, Mab21l1, Macroh2a2, Mad2l1,
Mael, Maff, Magea9, Magee1, Magi3, Mamdc2, Maml2, Man1c1, Maneal, Mansc1, Map10, Map3k13, Map3k2, Map3k6, Map3k7, Map3k8, Map6d1, Map7d2, Map7d3, Map9, Mapk10, Mapk11, Marchf1, Marchf10, Marchf11,
Marchf3, Marcksl1, Mark1, Mas1l, Mast4-2, Matcap1, Matk, Matn4, Mblac2, Mboat1, Mc4r, Mc5r, Mcc, Mcm3, Mcm5, Mcm8, Mcm9, Mcph1, Mcub, Mdfi, Me2, Mecom, Med12l, Megf10, Megf9,
Meig1, Meis1, Meis2, Meis3, Melk, Meox1, Mertk, Metrn, Mettl15, Mettl21cl1, Mettl27, Mettl4, Mex3b, Mfhas1, Mfsd4b2, Mfsd4b3, Mgarp, Mgat3, Mgat4a, Mgat5, Mical1, Micall2, Mill1, Milr1, Minar2,
Mindy4, Mipol1, Mis18a, Mis18bp1, Misp3, Mitd1, Mki67, Mkrn3, Mks1, Mkx, Mlkl, Mmp16, Mmp17, Mmp19, Mmp27, Mnd1, Mnmip1, Mob3b, Mob3c, Mocos, Mogat1, Mok, Morn1, Morn2, Morn3,
Morn4, Morn5, Mospd4, Mov10, Mpg, Mphosph9, Mpo, Mpped1, Mpped2, Mpzl3, Mr1, Mrnip, Mroh8, Mrpl36, Ms4a6a, Ms4a6bl1, Ms4a7, Msantd1, Msantd7, Msc, Msi1, Msl3l2, Msr1, Mst1, Mst1r,
Msx1, Msx3, Mt2-ps1, Mtbp, Mtcl1, Mtf1, Mthfd1-ps1, Mthfd1l, Mthfd2, Mthfd2l, Mtmr11, Mtmr7, Mtrfr, Mttp, Mup5, Musk, Mybl1, Mybl2, Mybpc3, Mycl, Myf5, Myl10, Mymk, Mymx, Myo19,
Myo1f, Myo7a, Myo9a, Myocd, Mzb1, Mzf1, N4bp2, Naalad2, Nab2, Naf1, Nap1l3, Napb, Napsa, Nat8f3, Nat8l, Nbeal1, Nbeal2, Ncald, Ncapd3, Ncapg2, Ncaph, Ncf4, Nckap1l, Ncmap, Ncoa7,
Ncr3, Ndc80, Ndufb11b, Nebl, Necab1, Necab2, Nectin3, Nedd9, Negr1, Nek1, Nek10, Nek2, Nek6, Nek8, Nell1, Nemp1, Nemp2, Nepn, Neto2, Neurl1b, Nfam1, Nfatc4, Nfe2, Nfkbiz, Ngef,
Ngf, Nhej1, Nherf4, Nhlrc2, Nhsl3, Nim1k, Nin, Ninj2, Nipal3, Nipsnap1, Nipsnap3b, Nkain4, Nkd1, Nkd2, Nkg7, Nlgn2, Nlgn3, Nlk, Nlrc5, Nlrp1a, Nlrp3, Nmb, Nmrk1, Nnmt, Nol4l,
Nostrin, Notum, Nova1, Nova2, Nox4, Npas2, Npat, Nphp3, Nphp4, Nptxr, Npw, Npy1r, Nr6a1, Nradd, Nrgn, Nrip2, Nrip3, Nrm, Nrn1, Nrxn1, Nrxn2, Nsd2, Nsl1, Nsun6, Nt5c1b,
Nt5dc1, Nt5dc2, Ntm, Ntn5, Ntng1, Ntrk1, Ntrk3, Ntsr1, Ntsr2, Nuak2, Nudt1, Nudt10-2, Nudt17, Nuf2, Nup160, Nusap1, Nxnl1, Nxpe3, Nxph3, Nxt2, Nynrin, Oas1a, Oasl, Oasl2, Obi1,
Odf1, Odf2l, Ogdhl, Ogfod2, Oit3, Ophn1, Opn3, Optc, Or51e1, Orai2, Orc6, Ormdl1, Osbp2, Osbpl10, Osbpl3, Osbpl8, Osmr, Osr2, Otud7a, Otulinl, P2rx1, P2rx7, P2ry10b, P2ry13, P2ry6,
P4ha3, Pabpc4l, Pacc1, Pacrgl, Pafah1b3, Pak2, Palb2, Palm3, Pamr1, Pan3, Panx1, Papln, Papolg, Pappa2, Paqr6, Paqr8, Pard6a, Pard6b, Parm1, Parp14, Pask, Pawr, Pax3, Pbk, Pbx3,
Pcdh18, Pcdh19, Pcdh20, Pcdh7, Pcdha4, Pcdhb10, Pcdhb11, Pcdhb12, Pcdhb13, Pcdhb14, Pcdhb16, Pcdhb19, Pcdhb2, Pcdhb20, Pcdhb21, Pcdhb22, Pcdhb3, Pcdhb5, Pcdhb7, Pcdhb8, Pcdhb9, Pcdhga1, Pcdhga10, Pcdhga11, Pcdhga2,
Pcdhga3, Pcdhga4, Pcdhga6, Pcdhga7, Pcdhga8, Pcdhga9, Pcdhgb4, Pcdhgb5, Pcdhgb6, Pcdhgb7, Pcdhgb8, Pcgf6, Pck1, Pclaf, Pcp4l1, Pcsk4, Pctp, Pcyox1l, Pcyt1b, Pdcd1lg2, Pdcd5l1, Pde10a, Pde1c, Pde3a, Pde3b,
Pde5a, Pde8a, Pde8b, Pde9a, Pdgfd, Pdik1l, Pdk3, Pdxkl1, Pdxp, Pdzd7, Pdzk1ip1, Pdzrn4, Peg12, Peli3, Pex11g, Pex12, Pex19, Pex5, Pgap1, Pgap6, Pgcka1, Pgk2, Pglyrp1, Pgm3, Phactr1,
Pheta2, Phf19, Phf6, Phlda1, Phldb2, Phlpp2, Pi15, Pi4k2b, Piezo2, Piga, Pign, Pih1d2, Pik3c2a, Pik3c2g, Pik3cb, Pik3cg, Pik3r5, Pik3r6, Pilrb-ps1, Pim2, Pimreg, Pip5k1b, Pitpnm3, Pitx1, Pkd2l1,
Pkhd1l1, Pkib, Pkmyt1, Pkp1, Pla2g2c, Pla2g4a, Pla2g4e, Pla2r1, Plaat5, Plac8l1, Plb1, Plce1, Pld5, Plek, Plekha5, Plekha7, Plekha8, Plekhg1, Plekhg3, Plekhh1, Plekhh2, Plekhm3, Plekhn1, Plet1, Plin1,
Plk1, Plk3, Plk4, Plpp4, Plpp5, Plpp6, Plppr2, Plxdc1, Plxnb1, Plxnc1, Pm20d1, Pmaip1, Pmfbp1, Pmp2, Pnma1, Pnmt, Pnpla3, Pnpla4, Poc1a, Pola1, Pole, Pole2, Pole3-ps3, Polg2, Polh,
Poli, Polr3g, Pomc, Pop1, Pot1b, Pou2f1, Pou5f1, Pparg, Ppfia2, Ppfia4, Ppial4g, Ppidl1, Ppm1e, Ppm1h, Ppm1m, Ppp1r14c, Ppp1r1b, Ppp1r1c, Ppp1r2l1, Ppp1r3b, Ppp1r3e, Ppp1r3g, Ppp2r3b, Prag1, Prc1,
Prdm1, Prdm10, Prdm16, Prdm5, Prdm9, Prelid3a, Prex2, Prf1, Prkci, Prkd1, Prkg2, Prm2, Prm3, Prmt2, Prnd, Proca1, Prom2, Proser2, Prox1, Prp2l1, Prr11, Prr14l, Prr22, Prr30, Prr5,
Prr5l, Prr7, Prrt2, Prrt4, Prss12, Prss3, Prss35, Prss36, Prss46, Prx, Psd3, Psd4, Pspn, Psrc1, Pstpip1, Ptafr, Ptch1, Pter, Ptgdr, Ptger1, Ptger4, Ptges, Ptk7, Ptp4a1, Ptpn13,
Ptpn18, Ptpn4, Ptpn7, Ptprcap, Ptprd, Ptprf, Ptprj, Ptprr, Ptpru, Ptprv, Ptrh1, Pttg1, Ptx3, Purg, Pus7l, Pwwp3b, Pyroxd2, Q7TP10_RAT, Qpct, Qpctl, Qprt, Qrfprl, Qrich2, Qsox2, Qtgal,
Qtrt1, Rab11fip4, Rab15, Rab27b, Rab32, Rab33a, Rab3d, Rab6b, Rab7b, Rabepk, Rabl2, Rac3, Racgap1, Rad18, Rad51, Rad51c, Rad54l2, Rad9b, Radil, Ralgps1, Ralgps2, Ranbp17, Rapgef5, Rapgef6, Rapgefl1,
Rarb, Rasal2, Rasal3, Rasd1, Rasgef1b, Rasgrp4, Rasl10a, Rassf5, Rassf9, Raver2, Rbak, Rbl1, Rbm12b, Rbm15b, Rbm43, Rbm46, Rbm47, Rbp1, Rbpjl, Rbpms2, Rcan3, Rccd1, Rdh16, Rec114, Recql4,
Reep4, Reln, Rerg, Rergl, Retnlg, Rex2l3, Rfx3, RGD1559575, Rgl3, Rgs1, Rgs12, Rgs14, Rgs16, Rgs17, Rgs18, Rgs6, Rhbdl3, Rhof, Rhoh, Rhpn1, Ribc1, Ric3, Rig1, Riiad1, Rimbp2,
Rimkla, Rims4, Ripk1, Ripor2, Ripor3, Rlim, Rmdn2, Rn50_10_0699.2, Rn50_10_0702.4, Rn50_13_0829.4, Rn50_13_0839.3, Rn50_13_0839.5, Rn50_14_0846.1, Rn50_5_0825.2, Rn50_7_1164.1, Rn50_X_0635.3, Rn50_X_0663.2, Rn50_X_0691.2, Rn50_X_0711.1, Rn50_X_0713.4, Rn50_X_0714.1, Rnasel, Rnd2, Rnf112, Rnf138,
Rnf144a, Rnf148, Rnf151, Rnf169, Rnf207, Rnf208, Rnf213, Rnf32, Rnf39, Rnf43, Rnft2, Robo1, Robo2, Robo4, Ropn1l, Ror1, Ros1, Rp2, Rpgr, Rpgrip1l, Rpl10al3, Rpl10l, Rpl17-ps16, Rpl19l1, Rpl23al1,
Rpl23al4, Rpl24l1, Rpl26-ps13, Rpl36al1, Rpl37, Rpl38, Rpl38-ps2, Rpl39l1, Rpl7-ps3, Rpl7a, Rplp2l3, Rprm, Rprml, Rps10l1-2, Rps12l4, Rps19l1, Rps26l6, Rps27l3, Rps29-ps15, Rps6ka1, Rps6kl1, Rps8l1, Rsbn1, Rskr, Rsph3,
Rsph9, Rspo1, Rspo3, Rspo4, RT1-CE3, RT1-DOa, RT1-DOb, RT1-N2, RT1-S2, RT1-T24-1, RT1-T24-3, Rtl3, Rtn4r, Rtn4rl1, Rtp2, Rtp3, Rtp4, Rttn, Rubcnl, Runx1t1, Runx2, Ryr3, S100a3, S100a8, S100a9,
S100pbp, S100z, S1pr5, Saal1, Sack1b, Sack1d, Sack1h, Sall2, Sall4, Samd10, Samd11, Samd12, Samd13, Samhd1, Samsn1, Sapcd1, Sapcd2, Sarm1, Sash3, Sass6, Saxo4, Saxo6, Sbk3, Sbsn, Sbspon,
Scai, Scd4, Scgb3a2, Scn2b, Scn7a, Scrn1, Sdccag8, Sdhaf1, Sdk2, Sdsl, Sec1, Sec14l2, Sec14l3, Sec16b, Sec22c, Selp, Selplg, Sema3a, Sema3d, Sema4a, Sema4b, Sema4f, Sema5a, Sema5b, Senp1,
Septin1, Septin12, Septin6, Serp2, Serpina12, Serpina3l, Serpinb6b, Sertad3, Setbp1, Setmar, Sez6, Sez6l2, Sfi1, Sfrp1, Sfrp5, Sft2d3, Sftpa1, Sfxn4, Sgip1, Sgk3, Sgms2, Sgo2, Sgsh, Sgsm1, Sgsm2,
Sh2d4a, Sh3bp1, Sh3bp2, Sh3bp4, Sh3pxd2b, Sh3rf1, Sh3rf3, Sh3tc1, Sh3tc2, Sh3yl1, Shbg, Shc3, Shd, Shf, Shfl, Shisa3, Shisa8, Shkbp1, Shox2, Shpk, Shprh, Shq1, Shroom3, Shroom4, Shtn1,
SH_RAT, Sigirr, Siglec1, Siglece, Siglecf, Sik1, Simc1, Siral2, Ska1, Ska2, Ska3, Skida1, Slamf7, Slamf8, Slamf9, Slc10a6, Slc10a7, Slc11a1, Slc15a2, Slc15a3, Slc16a11, Slc16a12, Slc16a13, Slc16a14, Slc16a2,
Slc16a4, Slc16a9, Slc17a5, Slc17a7, Slc17a9, Slc19a2, Slc1a4, Slc22a15, Slc22a4, Slc23a4, Slc25a13, Slc25a18, Slc25a2, Slc25a24, Slc25a27, Slc25a37, Slc25a40, Slc25a45, Slc25a51, Slc26a11, Slc26a2, Slc26a8, Slc26a9, Slc27a3, Slc28a1,
Slc29a3, Slc2a10, Slc2a9, Slc30a7, Slc35a5, Slc35b3, Slc35d2, Slc35d4, Slc35e2b, Slc35f1, Slc35g1, Slc36a2, Slc36a4, Slc37a2, Slc38a1, Slc38a5, Slc38a6, Slc38a9, Slc39a11, Slc39a6, Slc39a8, Slc40a1, Slc41a2, Slc45a3, Slc46a1,
Slc49a3, Slc4a11, Slc4a3, Slc4a4, Slc51a, Slc52a2, Slc52a3, Slc5a2, Slc60a2a, Slc66a3, Slc67a2, Slc6a7, Slc75a1, Slc7a10, Slc7a4, Slc7a7, Slc8a2, Slc9a5, Slc9a7, Slc9a9, Slc9b2, Slf1, Slfnl1, Slit2, Slit3,
Slpi, Slurp2, Slx4ip, Smad7, Smarca1, Smim1, Smim13, Smim22, Smim23, Smim24, Smim5, Smoc1, Smpd5, Snai2, Snapc4, Snca, Sncaip, Sned1, Snph, Sntb2, Snurf-ps2, Snx20, Snx22, Snx30, Snx32,
Soat1, Socs1, Socs4, Sorcs2, Sostdc1, Sowahc, Sox10, Sox11, Sox12, Sox15, Sox8, Sox9, Spaca6, Spaca9, Spag1, Spag5, Spag8, Spata1, Spata13, Spata18, Spata19, Spata20, Spata21, Spata25, Spata2L,
Spata33, Spata6, Spata6l, Spc24, Spc25, Spdef, Spdl1, Spdya, Spef1, Spem1, Spetex2b, Spi1, Spic, Spice1, Spidr, Spink10, Spint1, Spmap2, Spmip4, Spmip6, Spmip9, Spn, Spp1, Spred1, Sprn,
Spty2d1, Spz1, Sqle, Srcin1, Srgap1, Srgap3, Srms, Srpx2, Srrm4, Srxn1, Ssmem1, St14, St6galnac2, St8sia4, Stambpl1, Stap2, Stard13, Stard4, Stard5, Stard6, Stard9, Stc1, Steap1, Steap2, Sting1,
Stk26, Stk32a, Stk32b, Stk35, Stk36, Stoml3, Ston1, Stox2, Stpg4, Stra6, Stum, Stx1b, Stx3, Stxbp2, Styxl1, Sult5a1, Sumf2, Susd3, Susd5, Suv39h1, Suv39h2, Sybu, Syce1l, Syde2, Syndig1,
Syne3, Syne4-2, Syngap1, Syngr4, Syt17, Syt7, Syt8, Syt9, Sytl4, Tab3, Tac3, Tacc3, Taf1c, Taf4b, Taf5, Tafa3, Tafa5, Tagap, Tal1, Tal2, Tanc1, Tas1r1, Tasor, Tasor2, Tasp1,
Tbc1d12, Tbc1d16, Tbc1d2, Tbc1d30, Tbc1d32, Tbc1d9, Tbcel, Tbkbp1, Tbx10, Tbx18, Tbx19, Tbx21, Tbx3, Tbx4, Tbx5, Tbxa2r, Tbxas1, Tc2n, Tcaf2, Tceal3, Tcf23, Tcf7, Tcp10b, Tcp11, Tcp11l1,
Tctn1, Tdp1, Tdrkh, Tdrp, Tead2, Tec, Tecpr2, Tecrl, Tedc1, Tedc2, Tekt1, Tekt3, Tenm3, Tenm4, Tent5c, Tet1, Tex12, Tex14, Tex30, Tex38, Tfap4, Tfpi2, Tgfbr3l, Tgif1, Tha1,
Them7, Themis2, Thsd7a, Tiam1, Tiam2, Tifa, Tifab, Tigd3, Tigd5, Timeless, Tk2, Tlcd3a, Tlcd3b, Tlk1, Tll1, Tlr2, Tlr5, Tlr6, Tlr7, Tlr8, Tlr9, Tmc7, Tmc8, Tmco3-2, Tmco4,
Tmed8, Tmeff1, Tmem102, Tmem106a, Tmem107, Tmem119, Tmem121, Tmem132e, Tmem138, Tmem144, Tmem14a-2, Tmem150b, Tmem154, Tmem158, Tmem164, Tmem170a, Tmem178a, Tmem196, Tmem198b, Tmem200b, Tmem200c, Tmem231, Tmem236, Tmem245, Tmem247,
Tmem25, Tmem255a, Tmem260, Tmem266, Tmem267, Tmem273, Tmem35b, Tmem37, Tmem44, Tmem45a, Tmem45b, Tmem51, Tmem61, Tmem63c, Tmem67, Tmem68, Tmem71, Tmem74b, Tmem81, Tmem82, Tmem86a, Tmem86b, Tmem8b, Tmie, Tmprss5,
Tmsb15b2, Tmtc2, Tnfaip6, Tnfaip8, Tnfaip8l1, Tnfaip8l2, Tnfaip8l3, Tnfrsf11a, Tnfrsf11b, Tnfrsf18, Tnfrsf19, Tnfrsf25, Tnfrsf4, Tnfrsf9, Tnfsf10, Tnfsf13b, Tnfsf18, Tnfsf9, Tnk1, Togaram1, Togaram2, Tonsl, Tor4a, Tox, Tox2,
Tox3, Tp53rkb, Tpbg, Tpbgl, Tpcn2, Tprn, Tpsab1, Tpsb2, Trabd2b, Traf1, Traf3ip2, Traf3ip3, Traip, Tram2, Trarg1, Trem1, Trem2, Trerf1, Trim13, Trim14, Trim17, Trim2, Trim36, Trim59, Trim62,
Trim69, Trip13, Triqk, Trmo, Trmt11, Trmt13, Trmt44, Trmt9b, Trpc3, Trpc4, Trpm1, Trpm3, Trps1, Trpv1, Trpv2, Trpv4, Try5, Tsacc, Tshz3, Tsks, Tsku, Tspan1, Tspan18, Tspan33, Tspyl4,
Tspyl5, Tsr2, Tssk1b, Tssk3, Tstd1, Ttc12, Ttc21b, Ttc39b, Ttc8, Ttll1, Ttll3, Ttll5, Ttpal, Ttyh1, Tub, Tuba3a, Tuba3b, Tubb1, Tubb2a, Tubb3, Tubb4a, Tube1, Tubg2, Tuft1, Tulp2

Identifier: BTO:0001103
Parent terms: is a muscle; part of vertebrate muscular system; part of skeletal system
Child terms with annotated genes: leg muscle (10482)
